Pcd14 neuroblast
Drosophila melanogaster, Alliance of Genome Resources curated wild-type expression

Neuroblast 14 of the dorsal central protocerebrum.

Identifier: FBbt:00005991
Parent terms: is a dorsal central protocerebral neuroblast

Genes expressed here (1):
- tll (tailless): (embryonic stage 10, in situ reporter) PMID:12835380; (embryonic stage 11, in situ reporter) PMID:12835380
